Organism: Homo sapiens
Source: Harmonizome dataset GO Biological Process Annotations 2025
Set type: biological process
Association: gene-biological process associations from curated gene annotations
Measurement: association by literature curation

Genes (7):
NPHS1, PODXL, MAGI2, NPHS2, IQGAP1, JAG1, MYO1E

Gene list: podocyte development
Link: http://amigo.geneontology.org/amigo/term/GO:0072015
